Organism: Homo sapiens
Source: Alliance of Genome Resources disease annotations
Evidence codes: IAGP association of genotype and phenotype

Associated genes (1):
- NDUFA6 (NADH:ubiquinone oxidoreductase subunit A6): implicated, IAGP

Disease: nuclear type mitochondrial complex I deficiency 33
A nuclear type mitochondrial complex I deficiency that has material basis in homozygous or compound heterozygous mutation in the NDUFA6 gene on chromosome 22q13.2.
Identifier: DOID:0112097
Synonyms: MC1DN33
Parent terms: is a autosomal recessive disease; is a nuclear type mitochondrial complex I deficiency
